Set: MP_ABNORMAL_CIRCULATING_TRIGLYCERIDE_LEVEL
Species: Mus musculus
Database: MSigDB 2026.2.Mm, Mammalian Phenotype Ontology
Description: abnormal concentration of naturally occurring esters of three fatty acids and glycerol in the blood; triglycerides are widespread in adipose tissue, commonly circulate in the blood in the form of lipoproteins, and are involved in the process of bidirectional transference of adipose fat and blood glucose with the liver
Exact source: MP:0011969

Members (517):
Zc3h12c, Slc35f6, Slc5a10, Ces1g, Ctsa, Pla2g12b, Agtrap, Fam234b, Ldlrap1, Csnk2a2, Cenpo, Tlr5, Ankrd26, Cacna1b, Phrf1, Nr1h4, Colec10, Arrdc3, Pitx3, Ppara, Pax5, Irs2, Ptcd1, Tnfaip1, Il25,
Anxa3, Acsm3, Acacb, Orm2, Rrm2b, Prlh, Angptl3, Sdc2, Pik3cb, Agrp, Scarb1, Igf2bp2, Gstk1, Cdk4, Nqo1, Echdc1, Tmem237, Klb, Acbd3, Fgf21, Usp20, Atp8b1, Reep1, Bscl2, Rnf10,
Hsd11b1, Ppargc1b, Otc, Btbd16, Aqp8, Rwdd1, Clps, Cavin1, Cog2, Hoxa2, Ube3c, Lmna, Trappc9, Mogat2, C3, Ncoa3, Cbl, Nsmce1, L3mbtl3, Ahsg, Larp6, Wdfy2, Pttg1, Ins2, Thrb,
Prf1, Kcna6, Rab30, Nos1, Rab28, Tnip1, Mtfmt, Dgat1, Nos2, Cyp27a1, Oca2, Lpcat3, Mfsd2a, Cd36, Cidea, Adipor1, Sh3tc1, Arid3a, Kif2c, Cdc20b, Tm6sf2, Phyh, Ipo7, Tra2b, Osmr,
Pnpla7, Rnf7, Tgfa, Ghrhr, Zfp697, Ghr, Taco1, Pitpna, Gars1, Nos3, Scrib, Kif18b, Klf15, Sik3, Nodal, Pck2, Foxa2, Pm20d1, Sgms2, 2010003K11Rik, Neil1, Gnas, Phb1, Nfkbid, Bbs5,
Fto, Rhobtb1, Sar1b, Piezo2, Chrm3, Jakmip3, Gna11, Lipc, Ralgapa2, Col18a1, Fam83g, Acbd5, Plagl2, Gramd1c, Vldlr, Scd1, Aldoc, Pnpla2, Ndufs1, Mfsd1, Ccdc18, Soat2, Acot5, Adipor2, Tmem41b,
Nfasc, Dusp1, Lyn, Gpr146, Kdm3a, Apoc1, Pcmt1, Gfral, Syk, Saa3, Akp3, Adipoq, Crtc1, Mia2, Runx1t1, Mpzl3, Rasal3, Thsd7b, Msi2, Il21r, Hif1an, Zranb3, Elk4, Lcat, Mir122,
Baat, Insr, Nrxn2, Lactb, Pcdh15, Sirt3, Farp2, Mecp2, Lamb2, Mgat4a, Cstb, Fabp4, Nepn, Tm9sf3, Slain2, Syne3, Cat, Lyplal1, Srebf1, Col9a2, Klhl5, Slurp1, Rras, Inpp5k, Grin2d,
Col11a2, Spp1, Apoa5, Apoc3, Xrcc5, Crhr2, Slc27a5, Gt(ROSA)26Sor, Csf2, Plscr3, Abhd5, Cyb561, Gm5134, Rgs9, Sln, Pycr2, Itgbl1, Neu2, Wrn, Mc3r, Slc37a4, Alad, Kmt2b, Scp2, Lif,
Stard10, Mpc2, Zeb1, Snrk, Agpat2, Sirt7, Slc51a, Ccdc92, Iigp1c, Wnt3a, Gm45837, Hsd3b7, Apof, Ffar1, Htr2c, Osbpl8, Atp13a3, Pparg, Ccny, Mstn, Tub, Exph5, Lep, Mark2, Usp24,
D630045J12Rik, Ppa1, Aqp3, Pax7, Apob, Prdx3, Plaat3, Ppp5c, Pfas, Nucks1, Boc, Dym, Apom, Dhcr24, Ermn, Pnpla8, Sidt2, Sec61a1, Raly, Clock, Mta1, Hnf4a, Pcsk9, C1qtnf2, Uox,
Osbpl11, Cep19, Plvap, Fam117b, Dnajc2, Padi4, Lpin1, Spart, Adcyap1, Ppp1r3b, Umod, Cebpa, Lpin2, Ccnq, Foxa1, Ces2a, Tagap1, Txndc5, Dbnl, Marchf8, Ints12, Ralgapa1, Vcp, Kiss1r, Lipi,
Irs1, Lrp6, Phkb, Fbxo10, Fgf23, Wrnip1, Epm2a, Ostm1, Angptl4, Pycr1, Npcd, Lpl, Angptl8, Rbm20, Gpr61, Slc39a8, Apol6, Cldn12, Enho, Cisd2, Cebpb, Nr2c2, Acsl5, Aqp9, Apc,
Zbtb22, Wac, G6pc1, Scd2, Abhd15, Foxo1, Abcb11, Snx12, Lst1, Prkab2, Prkag2, Apoc4, Grhl3, Ilrun, Ces1d, Abcd3, Pak6, Gpam, Myo18b, Ucp1, Lipe, Hint2, Nfic, Retreg3, Pank1,
Ldlr, Plin2, Tars3, Wwox, C2cd4b, Trim13, Rpl26, Tpcn2, Glg1, Apoa1, Txnip, Ttc39b, Otud3, Cacfd1, Dll1, Trpc2, Asxl1, Cnot3, Alms1, Gnao1, Slc38a10, Atn1, Hmgcr, Pck1, Cacna2d3,
Bag3, Tmem167, Tmem68, Hells, Diaph3, Mir378a, Slc40a1, Nisch, Ppp1r3c, Abca1, Mlxipl, Tbc1d22a, Wdr45, Pdzd8, Crispld2, Nkx2-3, Ezh2, Psph, Lepr, Lrrfip1, Arv1, Atp10a, Sik2, Dennd5b, Ska2,
Pdia6, Fads1, Brd2, Cnpy2, Col9a3, Hpn, Trabd2b, Gatm, Cap2, Fabp6, Nadk2, Pex11a, Enam, Snap25, Gc, Cpe, Inppl1, Arhgef4, Asic1, Cyth3, Cyp19a1, Gm5127, Tchp, Gck, Slc29a3,
Apoe, Dgat2, Lmf1, Or4m1, Akr1b7, Shld1, mt-Tl1, Ecscr, Apoc2, Pdgfrb, Steap4, Aebp1, Dnajc15, Rapgef3, Cideb, Cib2, Pak1, Pon3, Serpina3c, Gpr26, Igfbp3, Abca8b, Cidec, Msto1, C1qtnf1,
Zfp704, Ncoa6, Nxph4, Nexmif, Ppard, Oma1, Abcg8, Pde1a, Mark4, Ap4e1, Ceacam2, Cav1, Grin3b, Aida, Grm3, Il17rc, Bmal1, Cyp4b1, Scube3, Stag1, Pik3c2g, Muc2, Pygl, Mettl6, Lipg,
Tial1, Tnf, Hadh, Zdhhc4, Snorc, Mysm1, Cth, Pgrmc1, Chd7, Ube2b, Epx, G6pc2, Cpt1c, Kctd1, Nuak2, Bbs2, Gpihbp1, Sclt1, Insig1, Lncenc1, Abcg5, C1qtnf12, Lypd3, Dhtkd1, Elovl6,
Ubash3a, Plekhh1, Acot11, Pls3, Ubr1, Xbp1, Fabp3, Tsga13, Gm26330, Nxn, Apoa4, Cldn23, Ppme1, Ampd2, Mgll, Col4a5, Dpp9
